Organism: Homo sapiens
Source: Enrichr library DepMap WG CRISPR Screens Broad CellLines 2019
Set type: genes whose CRISPR knockout reduces the fitness of a cancer cell line
Resource: https://depmap.org/

Genes (317):
ABCG1 ACD ACOT12 ACSL3 ACTR3 ADAT3 ADSS2 AHCYL1 AKR7A3 AMY2A ANKRD17 ANKS6 ARF1 ARF6 ARHGEF7 ARMC5 ARPC2 ASCC3 ASF1A ASF1B ASH2L ATIC ATP5MC1 ATP6V0D1 B3GNT3
BAMBI BBLN BCAN BCCIP BECN1 BET1 BOLA2 BRAT1 BRD8 BTBD9 C16orf86 C3orf38 CA7 CAD CCDC124 CCDC144NL CCDC78 CDC42SE1 CDCA3 CDH5 CDK12 CDK4 CDRT15P3 CENPP CEP152
CEP55 CERCAM CHTF18 CHTOP CIT CIZ1 CKAP2 CLEC18B CLK2 CMAS CMIP CNEP1R1 COX10 COX11 COX18 COX19 CPAMD8 CPAP CS CSDE1 CTAGE9 CTBP2 CTC1 CTDNEP1 CWC25
CYP4F11 DCAF6 DDA1 DDRGK1 DDX19B DERL2 DFFB DHFR2 DHX29 DHX38 DMKN DNAJB1 DNAJC13 DNM1 DOCK6 DPY30 EIF3J ELMO2 ELP4 ENSA ESPN EXOC2 EXOC3L1 EXT1 FADD
FKBP1A FMO1 FOXC2 FOXL2 FOXM1 FPGS FSAF1 FZR1 GABPB1 GABPB2 GART GEMIN2 GFPT1 GLRX3 GNPNAT1 GOLGA6L10 GPATCH1 GPI GPR61 GTF2F1 GTF2H2 H2BC21 H3-3B H3-5 HAPLN2
HBS1L HCRTR1 HEXIM1 HNRNPCL1 HSD11B1L HSD11B2 IGF1R ILK INTS12 IPPK IRS2 ITGAV ITGB5 JHY KCTD10 KDSR KIF20A KLF7 KLHL3 KLHL40 KRAS KRT17 LENG1 LIN52 LIN54
LINC02875 LMNA LMNB1 LSM10 LYSMD1 LYZL4 MAEA MAP1LC3B MARCHF5 MCRS1 ME2 MED31 MEX3A MIB1 MIER3 MINDY1 MLKL MMACHC MOK MON2 MPRIP MRPL22 MRPS28 MT2A MTHFD1
MTR MTRNR2L1 MZF1 NAGLU NAMPT NBPF15 NCOA4 NDUFB7 NDUFS1 NDUFS3 NEMF NFATC2IP NFE2L2 NIPBL NMNAT1 NPIPA5 NPM3 NSMCE4A NUFIP1 NUP58 ODR4 OGDH OGFOD1 OSBP PABIR1
PAGR1 PAICS PARN PAXIP1 PDCD6IP PDCL PEF1 PFAS PGM5 PGPEP1 PHKG1 PIP5K1A PLEKHN1 PNISR POC1A POLR1G PPP1R14B PRAMEF17 PRAMEF5 PRP4K PRPF39 PRUNE1 PSAT1 PSMD9 PTDSS1
PTPN1 PTTG1 PXN PYURF RAB3A RAB7A RAC3 RAD1 RANBP10 RANBP3 RBM12B RBM18 RBM4 RBX1 RFFL RFK RFWD3 RHEB RMND5A RPIA RPL13A RPS10 RRAD SAP130 SCAF8
SET SLBP SLC16A5 SLC35G6 SLC39A10 SLC3A2 SLC4A5 SLC4A7 SLF1 SLX1A SMARCA2 SMCR8 SP3 SPNS1 SSPN STN1 STT3A STX10 STX4 SUCO SUDS3 TADA1 TAF12 TAF1A TBC1D3F
TBP TEPSIN TFAP4 TMEM208 TMEM240 TMEM97 TPM4 TRMT6 TTF1 TUBD1 TUT7 TVP23C TWF1 TYMS UAP1 UBALD1 UBE2O UBIAD1 UMPS UPF3A UQCR10 USH1G USP14 UTP6 UXS1
VPS39 VPS4A VPS72 WBP1L WDR83 WDR83OS WWTR1 XYLT2 YPEL1 ZBTB7A ZC3H3 ZGRF1 ZNF133 ZNF335 ZNF33B ZNF638 ZNF658

Set: NCI-H838
